GO term: cellular response to diamide
Species: Gallus gallus
Database: Gene Ontology annotations
Description: Any process that results in a change in state or activity of a cell (in terms of movement, secretion, enzyme production, gene expression, etc.) as a result of a diamide (N,N,N',N'-tetramethyldiazene-1,2-dicarboxamide) stimulus.
Identifier: GO:0072738
Synonyms: cellular response to N,N,N',N'-tetramethyldiazene-1,2-dicarboxamide
Parent terms: is a response to diamide; is a cellular response to nitrogen compound
Aspect: biological process
Evidence codes: IEA electronic annotation

Genes annotated directly (2):
- A0A8V0XAB0: involved in, IEA
- HSF1 (heat shock transcription factor 1): involved in, IEA
